Relations of Homo sapiens SLC47A1 in curated interaction databases, through Pathway Commons

SLC47A1 interacts with ADGRG5 (IntAct/BioGRID) [PMID 28514442]; ATP2B2 (IntAct/BioGRID) [PMID 28514442]; B4GAT1 (IntAct/BioGRID) [PMID 28514442]; CD3D (BioGRID) [PMID 33961781]; CHRND (IntAct/BioGRID) [PMID 28514442, 33961781]; CLEC2D (IntAct/BioGRID) [PMID 28514442]; DES (BioGRID) [PMID 33961781]; ECPAS (BioGRID) [PMID 33961781]; ENTREP3 (IntAct/BioGRID) [PMID 28514442]; FAM234B (IntAct/BioGRID) [PMID 28514442, 33961781]; FXYD6 (IntAct/BioGRID) [PMID 32296183]; GABRA3 (IntAct/BioGRID) [PMID 28514442, 33961781]; GABRE (IntAct/BioGRID) [PMID 26186194, 28514442]; GPR21 (IntAct/BioGRID) [PMID 28514442, 33961781]; HTR3A (IntAct/BioGRID) [PMID 28514442, 33961781]; HTR3C (IntAct/BioGRID) [PMID 26186194, 28514442, 33961781]; IFNGR2 (BioGRID) [PMID 33961781]; IL2RA (BioGRID) [PMID 33961781]; KIR2DL4 (BioGRID) [PMID 33961781]; KLRC1 (BioGRID) [PMID 33961781]; KLRC2 (BioGRID) [PMID 33961781]; KLRC3 (BioGRID) [PMID 33961781]; KLRC4 (BioGRID) [PMID 33961781]; LLCFC1 (BioGRID) [PMID 33961781]; LMBR1L (BioGRID) [PMID 31073040].
SLC47A1 interacts with LRRC55 (BioGRID) [PMID 33961781]; LYPD6 (IntAct/BioGRID) [PMID 26186194, 28514442, 33961781]; NKAIN1 (BioGRID) [PMID 33961781]; NRN1 (IntAct/BioGRID) [PMID 28514442]; NT5E (IntAct/BioGRID) [PMID 26186194, 28514442]; OR2G6 (BioGRID) [PMID 33961781]; PODXL2 (BioGRID) [PMID 33961781]; POMK (IntAct/BioGRID) [PMID 26186194, 28514442]; PTGIR (IntAct/BioGRID) [PMID 28514442]; PTH1R (IntAct/BioGRID) [PMID 26186194, 28514442]; PTH2R (BioGRID) [PMID 33961781]; SLC17A2 (IntAct/BioGRID) [PMID 28514442, 33961781]; SLC22A2 (BioGRID) [PMID 33961781]; SLC39A12 (IntAct/BioGRID) [PMID 28514442, 33961781]; SLC39A4 (IntAct/BioGRID) [PMID 26186194, 28514442, 33961781]; SLCO4C1 (BioGRID) [PMID 33961781]; TCTN2 (IntAct/BioGRID) [PMID 28514442, 33961781]; TM2D2 (IntAct/BioGRID) [PMID 28514442]; TMEM179B (BioGRID) [PMID 33961781]; TMPRSS12 (IntAct/BioGRID) [PMID 28514442, 33961781]; TNFRSF10C (BioGRID) [PMID 33961781]; TNFSF18 (BioGRID) [PMID 33961781]; TPM2 (IntAct/BioGRID) [PMID 28514442]; TSPAN15 (BioGRID) [PMID 33961781]; TTYH1 (BioGRID) [PMID 33961781].
SLC47A1 interacts with UPK1A (IntAct/BioGRID) [PMID 28514442]; ZACN (IntAct/BioGRID) [PMID 26186194, 28514442, 33961781].